Human papillomavirus type 137 transforming protein (gene: E7)
Homo sapiens, Enrichr library Virus-Host PPI P-HIPSTer 2020

Set type: human proteins that interact, or are predicted to interact, with a virus or viral protein
Resource: http://phipster.org/

Genes (25):
- EZR (ezrin)
- STAT3 (signal transducer and activator of transcription 3)
- STAT1 (signal transducer and activator of transcription 1)
- FN1 (fibronectin 1)
- SUMO2 (small ubiquitin like modifier 2)
- SUMO1 (small ubiquitin like modifier 1)
- BRCA1 (BRCA1 DNA repair associated)
- MSN (moesin)
- ELAVL1 (ELAV like RNA binding protein 1)
- VARS1 (valyl-tRNA synthetase 1)
- EGFR (epidermal growth factor receptor)
- GRB2 (growth factor receptor bound protein 2)
- UBD (ubiquitin like modifier D)
- ESR1 (estrogen receptor 1)
- TARS1 (threonyl-tRNA synthetase 1)
- PRRC2C (proline rich coiled-coil 2C)
- RAD23B (RAD23 nucleotide excision repair protein B)
- UBC (ubiquitin C)
- TUBB (tubulin beta class I)
- CDK2 (cyclin dependent kinase 2)
- PCBP2 (poly(rC) binding protein 2)
- SMAD3 (SMAD family member 3)
- SQSTM1 (sequestosome 1)
- SRC (SRC proto-oncogene, non-receptor tyrosine kinase)
- VCAM1 (vascular cell adhesion molecule 1)
